Relations of Homo sapiens OR14K1 in curated interaction databases, through Pathway Commons

OR14K1 interacts with FBXO7 (BioGRID) [PMID 27503909].